Gene list: ORM2
Organism: Saccharomyces cerevisiae
Source: YeastEnrichr library PPI Hubs BioGRID 2018
Set type: interaction partners of the named gene

Genes (62):
- LCB2 (serine C-palmitoyltransferase LCB2)
- CDC19 (pyruvate kinase CDC19)
- TEF2 (translation elongation factor EF-1 alpha)
- ISC1 (inositol phosphosphingolipid phospholipase)
- SPC2 (signal peptidase complex subunit SPC2)
- DED1 (DEAD-box ATP-dependent RNA helicase DED1)
- SPC1 (signal peptidase complex subunit SPC1)
- YNL190W (uncharacterized protein)
- YPK1 (serine/threonine protein kinase YPK1)
- ERP4 (Erp4p)
- VHS3 (phosphopantothenoylcysteine decarboxylase complex subunit VHS3)
- ERP1 (Erp1p)
- CCW12 (Ccw12p)
- PDR5 (ATP-binding cassette multidrug transporter PDR5)
- SWE1 (tyrosine protein kinase SWE1)
- LCB1 (serine C-palmitoyltransferase LCB1)
- TOS3 (serine/threonine protein kinase TOS3)
- EMC5 (Emc5p)
- SUR2 (sphingosine hydroxylase)
- ERG25 (methylsterol monooxygenase)
- PEX29 (Pex29p)
- SND3 (Snd3p)
- SOP4 (Sop4p)
- SAC1 (phosphatidylinositol-3-phosphatase SAC1)
- SSB2 (Hsp70 family ATPase SSB2)
- ADP1 (putative ATP-dependent permease ADP1)
- VMA2 (H(+)-transporting V1 sector ATPase subunit B)
- TSC3 (Tsc3p)
- HEK2 (Hek2p)
- WBP1 (dolichyl-diphosphooligosaccharide-protein glycotransferase)
- PTK2 (protein kinase PTK2)
- ORM1 (sphingolipid homeostasis protein ORM1)
- YCK1 (serine/threonine protein kinase YCK1)
- ENO2 (phosphopyruvate hydratase ENO2)
- ORM2 (sphingolipid homeostasis protein ORM2)
- CBR1 (cytochrome-b5 reductase)
- SSA1 (Hsp70 family ATPase SSA1)
- DHH1 (DExD/H-box ATP-dependent RNA helicase DHH1)
- RMP1 (Rmp1p)
- UIP3 (DUP240 family protein UIP3)
- SCS7 (fatty acid alpha-hydroxylase)
- CREB3L1
- ERV25 (Erv25p)
- PDR10 (ATP-binding cassette multidrug transporter PDR10)
- SSH1 (Ssh1p)
- SSB1 (Hsp70 family ATPase SSB1)
- NDC1 (Ndc1p)
- GPI13 (mannose-ethanolamine phosphotransferase GPI13)
- SHR3 (Shr3p)
- ERG26 (sterol-4-alpha-carboxylate 3-dehydrogenase (decarboxylating))
- DFG5 (putative mannan endo-1,6-alpha-mannosidase)
- SSZ1 (ribosome-associated complex protein SSZ1)
- SWP1 (dolichyl-diphosphooligosaccharide-protein glycotransferase)
- YOL075C (uncharacterized protein)
- LAC1 (sphingosine N-acyltransferase LAC1)
- ERG11 (sterol 14-demethylase)
- TPK1 (cAMP-dependent protein kinase catalytic subunit TPK1)
- TDH3 (glyceraldehyde-3-phosphate dehydrogenase (phosphorylating) TDH3)
- NPR1 (serine/threonine protein kinase NPR1)
- SSA2 (Hsp70 family chaperone SSA2)
- ATG1 (serine/threonine protein kinase ATG1)
- SMT3 (SUMO family protein SMT3)
